Organism: Homo sapiens
Source: Harmonizome dataset GeneSigDB Published Gene Signatures
Set type: PubMedID
Association: gene-PubMedID associations by PubMedID of publication reporting gene signature
Measurement: association by data aggregation

Genes (60):
- ADAM12 (ADAM metallopeptidase domain 12)
- ADAMTS1 (ADAM metallopeptidase with thrombospondin type 1 motif 1)
- ADAMTS5 (ADAM metallopeptidase with thrombospondin type 1 motif 5)
- ALDH1A3 (aldehyde dehydrogenase 1 family member A3)
- CDH11 (cadherin 11)
- CEMIP (cell migration inducing hyaluronidase 1)
- COL12A1 (collagen type XII alpha 1 chain)
- COL1A1 (collagen type I alpha 1 chain)
- COL1A2 (collagen type I alpha 2 chain)
- COL3A1 (collagen type III alpha 1 chain)
- COL6A1 (collagen type VI alpha 1 chain)
- COL6A2 (collagen type VI alpha 2 chain)
- COL6A3 (collagen type VI alpha 3 chain)
- CXCL12 (C-X-C motif chemokine ligand 12)
- CYP1B1 (cytochrome P450 family 1 subfamily B member 1)
- DCN (decorin)
- ENPP2 (ectonucleotide pyrophosphatase/phosphodiesterase 2)
- FGF2 (fibroblast growth factor 2)
- FOXD1 (forkhead box D1)
- FST (follistatin)
- GALNT5 (polypeptide N-acetylgalactosaminyltransferase 5)
- GATA6 (GATA binding protein 6)
- GLT8D2 (glycosyltransferase 8 domain containing 2)
- GREM1 (gremlin 1, DAN family BMP antagonist)
- HAS1 (hyaluronan synthase 1)
- HAS2 (hyaluronan synthase 2)
- HMCN1 (hemicentin 1)
- HOXC4 (homeobox C4)
- IGFBP3 (insulin like growth factor binding protein 3)
- IL1R1 (interleukin 1 receptor type 1)
- ISLR (immunoglobulin superfamily containing leucine rich repeat)
- ITGBL1 (integrin subunit beta like 1)
- KRTAP1-5 (keratin associated protein 1-5)
- LOXL1 (lysyl oxidase like 1)
- LUM (lumican)
- NID2 (nidogen 2)
- OLFML3 (olfactomedin like 3)
- PAPPA (pappalysin 1)
- PDGFRA (platelet derived growth factor receptor alpha)
- PDZRN3 (PDZ domain containing ring finger 3)
- PENK (proenkephalin)
- PITX2 (paired like homeodomain 2)
- PLPP3 (phospholipid phosphatase 3)
- POSTN (periostin)
- PPP4R2 (protein phosphatase 4 regulatory subunit 2)
- PRR16 (proline rich 16)
- PRRX1 (paired related homeobox 1)
- RARRES1 (retinoic acid receptor responder 1)
- SLC16A4 (solute carrier family 16 member 4)
- SNAI2 (snail family transcriptional repressor 2)
- SOX9 (SRY-box transcription factor 9)
- STC2 (stanniocalcin 2)
- SULF1 (sulfatase 1)
- TAGLN (transgelin)
- THBS2 (thrombospondin 2)
- TNC (tenascin C)
- TRHDE (thyrotropin releasing hormone degrading enzyme)
- TWIST1 (twist family bHLH transcription factor 1)
- VGLL3 (vestigial like family member 3)
- WNT5A (Wnt family member 5A)

Gene set: 18308945-Table2
Study: PMID:18308945
Link: http://genesigdb.org/genesigdb/signaturedetail.jsp?signatureId=18308945-Table2
